Organism: Homo sapiens
Source: Harmonizome dataset HPO Gene-Disease Associations
Set type: phenotype
Association: gene-phenotype associations by mapping disease genes to disease phenotypes
Measurement: association by data aggregation

Genes (164):
SLC12A1 BRIP1 ITGA8 ACTA1 FANCM INVS PAX2 GMPPB TMEM70 WDPCP CEP290 SLC35D1 POR CLCNKA CREBBP SLC26A2 CEP57 CHD7 GLE1 HIC1 CHRM3 MKS1 OTX2 FOXF1 DMPK
SETBP1 TSEN54 SOX9 HYLS1 DYNC2I2 FANCG RPGRIP1 PMM2 KIF7 CC2D2A DOK7 FANCI PHOX2B ZMPSTE24 NEB ITGA6 FLNB STRADA ASXL1 FANCF DNM2 KAT6B EFEMP2 ERBB3 FLT4
LBR IBA57 SLC26A3 FANCE HSPG2 CNTN1 TMEM216 FANCA MRPS22 MBTPS2 NEK8 FIG4 AMER1 VTI1A HBA1 TMEM231 ASCL1 VIPAS39 PKHD1 HSD17B4 BRAF HRAS SEMA3E ERCC4 ACTG2
BUB3 FLVCR2 AGTR1 PTH1R PALB2 CD96 ALPL PLEC BRCA2 RNU4ATAC RET HBA2 BSND FANCD2 PRRX1 FANCB PIGN EBP SLX4 REN RAPSN PHGDH COL2A1 FANCL LHX1
TRIP11 FGF20 WNT3 PSAT1 B9D2 VANGL1 B9D1 PKLR HOXD13 ESCO2 MAFB RPGRIP1L DIS3L2 MYCN HADHB DOCK6 CPT2 RAD51C RIT1 ACE VPS33B KCNJ1 ALG1 HADHA GPC3
GBE1 BMPER PAFAH1B1 CHRNA1 FANCC TCTN2 LIFR FBLN5 MYH3 ALX4 AGT LMNA MTM1 INPPL1 CLCNKB FGFR3 NPHP3 FOXE1 SPINT2 B3GLCT TTC7A HNF1B TMCO1 RYR1 DHCR7
TCTN3 YWHAE CHRND TMEM67 SKIC3 GBA1 BUB1B FAM111A CHRNG DYNC2I1 ITGB4 SOX17 GPC4 BUB1

Set: abnormality of the amniotic fluid
Abnormality of the amniotic fluid, which is the fluid contained in the amniotic sac surrounding the developing fetus. (Human Phenotype Ontology, HP_0001560)
Link: http://compbio.charite.de/hpoweb/showterm?id=HP:0001560
